# hsa-miR-614

Organism: Homo sapiens
Source: Enrichr library miRTarBase 2017
Set type: experimentally supported targets of a microRNA
Resource: http://mirtarbase.mbc.nctu.edu.tw/

Genes (9):
- SYT7 (synaptotagmin 7)
- PER1 (period circadian regulator 1)
- RAD54L2 (RAD54 like 2)
- VN1R1 (vomeronasal 1 receptor 1)
- SOD2 (superoxide dismutase 2)
- UTP20 (UTP20 small subunit processome component)
- CRISPLD2 (cysteine rich secretory protein LCCL domain containing 2)
- CDNF (cerebral dopamine neurotrophic factor)
- CFAP298 (cilia and flagella associated protein 298)
